Organism: Homo sapiens
Source: miEAA, miRPathDB GO Biological process mature

microRNAs (6):
- hsa-miR-138-5p
- hsa-miR-203a-3p
- hsa-miR-30b-5p
- hsa-miR-33b-5p
- hsa-miR-6740-5p
- hsa-miR-744-5p

microRNA set: cochlea morphogenesis
